# endosome organization (GO:0007032)

Organism: Drosophila melanogaster
Source: FlyEnrichr library GO Biological Process GeneRIF Predicted zscore
Set type: genes predicted for the term from their co-expression with genes already linked to it

Genes (42):
- ft (fat)
- Gli (Gliotactin)
- sub (subito)
- rumi (rumi)
- Cad99C (Cadherin 99C)
- ec (echinus)
- Inx2 (Innexin 2)
- Dlish (Dachs ligand with SH3s)
- shg (shotgun)
- Eogt (EGF-domain O-GlcNAc transferase)
- tkv (thickveins)
- bowl (brother of odd with entrails limited)
- Uba2 (Ubiquitin-like activating enzyme 2)
- wg (wingless)
- ci (cubitus interruptus)
- Ptp61F (Protein tyrosine phosphatase 61F)
- sinu (sinuous)
- Ser (Serrate)
- Su(fu) (Suppressor of fused)
- Nrx-IV (Neurexin IV)
- ihog (interference hedgehog)
- ds (dachsous)
- vari (varicose)
- pch2 (pachytene checkpoint 2)
- polo (polo)
- Fas3 (Fasciclin 3)
- fj (four-jointed)
- sas (stranded at second)
- CtBP (C-terminal Binding Protein)
- ed (echinoid)
- mav (maverick)
- 18w (18 wheeler)
- wls (wntless)
- mth (methuselah)
- kkv (krotzkopf verkehrt)
- Tollo (tollo)
- Inx3 (Innexin 3)
- N (Notch)
- Cep135 (Centrosomal protein 135kDa)
- GILT1 (Gamma-interferon-inducible lysosomal thiol reductase 1)
- uif (uninflatable)
- knk (knickkopf)
